Organism: Homo sapiens
Source: Harmonizome dataset COSMIC Cell Line Gene CNV Profiles
Set type: cell line
Association: gene-cell line associations by copy number variation of gene across cell lines
Measurement: copy number variation by microarray

High copy number (6):
- TSPAN19 (tetraspanin 19)
- SLC6A15 (solute carrier family 6 member 15)
- LRRIQ1 (leucine rich repeats and IQ motif containing 1)
- ALX1 (ALX homeobox 1)
- PDE4D (phosphodiesterase 4D)
- ZDHHC21 (zDHHC palmitoyltransferase 21)

Set: SBC-3
cell line derived from lung (Catalogue of Somatic Mutations In Cancer)
